# protein localization to ciliary membrane

Organism: Homo sapiens
Source: Gene Ontology annotations
Aspect: biological process
Evidence codes: IEA electronic annotation; IMP mutant phenotype; ISS sequence or structural similarity

A process in which a protein is transported to, or maintained in, a location within a ciliary membrane.

Genes annotated directly (4):
- ARL3 (ARF like GTPase 3): involved in, ISS; IEA
- RAB29 (RAB29, member RAS oncogene family): involved in, ISS (part of cilium assembly; has input SMO)
- RABEP1 (rabaptin, RAB GTPase binding effector protein 1): involved in, ISS; IEA
- WDR19 (WD repeat domain 19): involved in, IMP PMID:27932497

Genes annotated directly: involved in, IEA (6):
BLOC1S6, EXOC4, EXOC7, GGA1, IFT20, TRIP11

Further genes annotated to more specific terms (3):
ARL13A, BBIP1, ARL13B

Identifier: GO:1903441
Synonyms: protein localisation in ciliary membrane; protein localisation to ciliary membrane; protein localization in ciliary membrane
Parent terms: is a protein localization to cilium; is a protein localization to membrane; is a protein localization to cell periphery
Child terms with annotated genes: receptor localization to non-motile cilium (3)
